Organism: Caenorhabditis elegans
Source: singleCellBase
Tissue: Embryos

Markers, PMID 31488706 (6):
- bus-8
- bus-12 (uncharacterized protein)
- ceh-16 (Homeobox protein engrailed-like ceh-16)
- elt-6 (Transcription factor elt-6)
- rnt-1 (Runt-related transcription factor rnt-1)
- bus-4 (N-acetylgalactosaminide beta-1,3-galactosyltransferase)

Cell type: Seam cells, Embryos
Papers: C. elegansA lineage-resolved molecular atlas of embryogenesis at single-cell resolution
